microRNA set: benzodiazepine receptor activity (GO:0008503)
Species: Homo sapiens
Database: miEAA, GO Annotations indirect mature

microRNAs (84):
hsa-miR-6849-3p, hsa-miR-6817-3p, hsa-miR-6792-3p, hsa-miR-222-5p, hsa-miR-1185-1-3p, hsa-miR-4518, hsa-let-7a-3p, hsa-miR-30a-3p, hsa-miR-4528, hsa-miR-6873-3p, hsa-miR-126-5p, hsa-miR-3924, hsa-miR-34c-5p, hsa-miR-6809-3p, hsa-miR-5692a, hsa-miR-205-3p, hsa-miR-7159-3p, hsa-miR-545-5p, hsa-miR-1238-3p, hsa-miR-136-5p, hsa-miR-6833-3p, hsa-miR-1266-5p, hsa-miR-6754-5p, hsa-miR-3120-5p, hsa-miR-190a-3p,
hsa-miR-5011-5p, hsa-let-7f-1-3p, hsa-miR-7110-3p, hsa-miR-4778-3p, hsa-miR-141-5p, hsa-miR-297, hsa-miR-3529-3p, hsa-miR-4667-3p, hsa-miR-335-5p, hsa-miR-6758-3p, hsa-miR-6511a-3p, hsa-miR-30d-3p, hsa-miR-654-3p, hsa-miR-3679-3p, hsa-miR-4768-5p, hsa-miR-6888-3p, hsa-miR-1470, hsa-miR-1185-2-3p, hsa-miR-136-3p, hsa-miR-548t-3p, hsa-miR-4789-5p, hsa-let-7f-2-3p, hsa-miR-98-3p, hsa-miR-4797-3p, hsa-miR-6511b-3p,
hsa-miR-1236-3p, hsa-miR-4270, hsa-miR-6777-3p, hsa-miR-5584-5p, hsa-miR-3065-5p, hsa-miR-670-3p, hsa-miR-4795-3p, hsa-miR-374a-5p, hsa-miR-26b-5p, hsa-miR-26a-1-3p, hsa-miR-4691-5p, hsa-miR-548ap-3p, hsa-miR-5580-3p, hsa-miR-500a-5p, hsa-miR-6515-3p, hsa-miR-4743-3p, hsa-miR-98-5p, hsa-miR-6731-3p, hsa-miR-26a-2-3p, hsa-miR-4264, hsa-miR-30e-3p, hsa-miR-627-3p, hsa-miR-4639-3p, hsa-miR-6749-3p, hsa-miR-211-3p,
hsa-miR-4778-5p, hsa-let-7b-3p, hsa-miR-548aa, hsa-miR-6792-5p, hsa-miR-374b-5p, hsa-miR-4441, hsa-miR-567, hsa-miR-4469, hsa-miR-4503
